Alanine Metabolism
Mus musculus, SMPDB, Enrichment Map gene sets

Identifier: SMP0000055
Note: members projected from human orthologs

Genes (5):
Agxt Aars2 Gpt Mpc1 Pcx
